BLOOD
Homo sapiens, Enrichr library TISSUES Curated 2025

Set type: genes or proteins expressed in a tissue or cell type
Resource: https://tissues.jensenlab.org/Search

Genes (2287):
AAK1, AASDH, AASDHPPT, AATF, ABCB10, ABCB7, ABCB9, ABCC3, ABCF1, ABHD16A, ABI1, ABLIM1, ABLIM3, ABO, ABRACL, ACAD9, ACADVL, ACAN, ACAP2, ACBD3, ACBD5, ACHE, ACIN1, ACKR1, ACLY,
ACR, ACSS2, ACTG1, ACTL7A, ACTN1, ACTN4, ACTR1A, ACTR3, ACTR3B, ADAM10, ADAM17, ADAM19, ADAM8, ADAP2, ADCY6, ADD1, ADD2, ADD3, ADGRE1, ADGRG5, ADRA1A, ADRA2A, ADRB2, AFF4, AGAP2,
AGFG1, AGO3, AGTR1, AGTR2, AHCTF1, AHCY, AHNAK, AHSA1, AHSG, AHSP, AIF1, AKAP17A, AKAP9, AKNA, AKR1C1, ALAD, ALAS2, ALDH18A1, ALDH1A1, ALDH5A1, ALDH6A1, ALG5, ALMS1, ALOX15, AMPD2,
AMZ2, ANAPC11, ANAPC15, ANK1, ANKIB1, ANKRD12, ANKRD13A, ANKRD13D, ANKRD26, ANKS1A, ANO10, ANP32B, ANPEP, ANXA2, ANXA3, ANXA6, AOAH, AP1M1, AP1S2, AP3B1, AP3D1, AP3M1, APAF1, APBB1IP, APEX1,
APOA1, APOBEC1, APOE, APOL3, APOM, APP, APRT, AQP3, AREG, ARF6, ARG2, ARHGAP1, ARHGAP25, ARHGAP30, ARHGAP35, ARHGAP45, ARHGAP6, ARHGDIA, ARHGDIB, ARHGEF12, ARHGEF2, ARHGEF39, ARIH1, ARL6IP5, ARPC1B,
ARPC2, ARPC3, ARPC4-TTLL3, ARPC5, ARRB1, ARRDC1, ASAH1, ASAP1, ASAP2, ASB2, ASB6, ASCC3, ASF1A, ASNS, ATP10D, ATP1A2, ATP2A3, ATP2B1, ATP2B4, ATP2C1, ATP5F1A, ATP5F1B, ATP5MF, ATP5MG, ATP5MJ,
ATP5MK, ATP5PD, ATP5PO, ATP6V1A, ATP6V1G1, ATP6V1G2, ATP8A1, ATPAF1, ATRAID, ATXN7, AUP1, AURKA, AXIN2, AZGP1, AZU1, B2M, BABAM1, BAG1, BAG6, BANK1, BANP, BAZ1A, BCL11B, BCL2A1, BCL2L11,
BCLAF1, BCR, BDNF, BHLHE40, BIN1, BIN2, BLK, BLTP1, BLVRB, BMF, BMX, BNIP2, BOLA2B, BPI, BRD2, BRD7, BRD8, BRF2, BRK1, BST2, BTBD2, BTK, BTLA, BTN3A3, BZW2,
C1D, C1GALT1C1, C1QA, C1QC, C1RL, C1S, C2CD2L, C3, C4B, C8A, C8G, CA5B, CACNA2D4, CALM1, CALM2, CALM3, CALU, CAMK1, CAMK2N2, CAMK4, CANX, CAP1, CAPN2, CAPN8, CAPZA1,
CAPZA2, CAPZB, CARD19, CARD8, CARD9, CARHSP1, CASP10, CASP3, CASP4, CASP6, CASP7, CASP8, CASP8AP2, CASP9, CASS4, CAVIN2, CBX2, CCDC167, CCDC22, CCDC59, CCDC6, CCDC77, CCDC86, CCHCR1, CCKAR,
CCKBR, CCL11, CCL17, CCL18, CCL22, CCL23, CCL24, CCL3, CCL3L1, CCL4, CCL4L2, CCL5, CCL7, CCM2, CCNA1, CCND3, CCNG2, CCNK, CCNO, CCNQ, CCNY, CCP110, CCR1, CCR3, CCRL2,
CCSAP, CCT2, CCT3, CCT4, CCT5, CCT6A, CCT7, CCT8, CD109, CD151, CD160, CD164, CD19, CD1E, CD200, CD200R1L, CD226, CD244, CD27, CD28, CD2AP, CD2BP2, CD300A, CD300E, CD300LB,
CD300LD, CD300LF, CD33, CD36, CD3D, CD3E, CD4, CD40, CD40LG, CD44, CD47, CD5, CD58, CD59, CD63, CD68, CD69, CD82, CD84, CD8B, CD9, CD93, CD99, CD99L2, CDA,
CDC42, CDC42EP1, CDK1, CDK11B, CDK5RAP1, CDK5RAP2, CDKN2D, CDS2, CDX2, CEACAM1, CEACAM21, CEBPG, CENPC, CENPV, CEP120, CEP128, CEP131, CEP135, CEP152, CEP192, CEP250, CEP290, CEP350, CEP41, CEP43,
CEP57, CEP57L1, CEP63, CEP70, CEP72, CEP76, CEP78, CEP85L, CEP89, CEP95, CEP97, CER1, CERS2, CES1, CES4A, CETN2, CETN3, CFAP263, CFB, CFH, CFLAR, CGN, CHAF1B, CHCHD3, CHD7,
CHEK2, CHI3L1, CHKB, CHMP2A, CHMP4B, CHMP5, CHST15, CHUK, CIAO1, CIAO2B, CKAP5, CKLF, CLASP1, CLASP2, CLDND1, CLEC10A, CLEC12A, CLEC17A, CLEC2D, CLEC4D, CLEC7A, CLIC4, CLIP1, CLIP2, CLPTM1,
CLSTN1, CLSTN3, CLTC, CLU, CLUH, CMC2, CMC4, CMTM6, CMTM8, CNIH1, CNIH4, CNN2, CNOT2, CNOT6, CNPY3, CNTRL, COA3, COASY, COG3, COG4, COG5, COL11A1, COL2A1, COLEC11, COLQ,
COMMD10, COMMD2, COMMD3, COMMD3-BMI1, COMMD9, COPB2, COPS3, COPZ1, COQ9, CORO1A, COTL1, COX16, COX6B1, COX7A2, CPAP, CRACR2B, CRIPT, CRISPLD2, CRLF2, CRNKL1, CROCC, CRTAC1, CSE1L, CSF1, CSF2,
CSF2RA, CSF3R, CSNK1D, CSNK1E, CSNK2A3, CST3, CST5, CST7, CSTB, CTBP2, CTDSP2, CTDSPL2, CTIF, CTLA4, CTPS1, CTR9, CTSA, CTSC, CTSD, CTSE, CTSG, CTSK, CTSZ, CTTN, CWC15,
CX3CR1, CXCL1, CXCL11, CXCL13, CXCL3, CXCL5, CXCL8, CXCL9, CXCR1, CXCR3, CXCR4, CXCR5, CXCR6, CXXC5, CYB561, CYB561A3, CYB5A, CYB5R1, CYB5R3, CYBB, CYLD, CYP11B1, CYP11B2, CYP1A1, CYP20A1,
CYP21A2, CYP27A1, CYP2C8, CYP2S1, CYP4F3, CYSLTR1, CYTH4, CYTIP, CYTL1, DAD1, DALRD3, DAPP1, DARS1, DAXX, DAZAP1, DAZAP2, DBI, DBN1, DBNL, DCAF13, DCP2, DCPS, DCSTAMP, DCTN1, DCTN2,
DCTN5, DCXR, DDAH2, DDB1, DDOST, DDR1, DDTL, DDX1, DDX18, DDX27, DDX3X, DDX5, DDX56, DECR1, DEDD, DERL2, DGKA, DGLUCY, DHPS, DHX15, DHX9, DIAPH1, DIP2A, DIS3, DLGAP5,
DLST, DMTN, DNAJA1, DNAJC17, DNAJC2, DNAJC3, DNAJC5, DNAJC8, DNASE1L1, DNM1, DNM1L, DOCK10, DOCK2, DOCK7, DOK1, DOK3, DOK4, DOK7, DPH5, DPP3, DPP4, DRP2, DSCAM, DSTN, DSTYK,
DTD1, DUSP22, DUSP7, DUT, DYNC1H1, DYNC1I2, DYNC1LI1, DYNLL1, DYNLRB1, E2F3, E2F6, EBAG9, ECE1, ECH1, EDC4, EDRF1, EEF1B2, EEF1D, EEF1E1, EEF1G, EEF2, EEPD1, EGFL7, EGR3, EHD1,
EHD3, EIF1B, EIF2B3, EIF2B5, EIF2S3, EIF3D, EIF3E, EIF3K, EIF3L, EIF3M, EIF4A1, EIF4A3, EIF4E2, EIF4EBP1, EIF4ENIF1, EIF4G1, EIF4G2, EIF4G3, EIF4H, EIF5B, EIF6, ELANE, ELAVL1, ELOC, ELP2,
ELP5, EMC4, EMD, EMILIN1, EMP1, ENAH, ENDOD1, ENO1, ENO2, ENY2, EPB41, EPB41L2, EPB42, EPN1, EPOR, EPPK1, EPRS1, EPS15, EPX, ERAP1, ERBIN, ERG28, ERLIN1, ERN1, ERO1B,
ERP44, ESF1, ESM1, ESYT1, ETF1, ETV7, EVI2B, EVL, EXOC1, EXOSC10, F11R, F12, F5, F8A1, F8A2, F8A3, FA2H, FAAP100, FAF2, FAM161A, FAM162A, FAM168A, FAM76A, FANCA, FANCD2,
FARS2, FARSA, FARSB, FASLG, FASN, FASTK, FAT1, FBF1, FBP1, FBXL20, FBXO8, FCAR, FCER1G, FCER2, FCGR1A, FCGR2B, FCGR3B, FCHO1, FCHSD1, FCRL1, FERMT3, FGA, FGB, FGD2, FGD3,
FGF13, FGFBP2, FGFR1OP2, FGFR2, FGFR4, FGG, FGL2, FHL2, FHOD1, FIP1L1, FKBP1A, FKBP3, FKBP4, FLII, FLNA, FLNB, FLNC, FLOT1, FLT3, FLVCR1, FLVCR2, FMC1-LUC7L2, FMNL1, FN1, FNBP1,
FOLR2, FOLR3, FOSB, FOSL1, FOXM1, FOXO4, FOXP1, FPGS, FPR2, FRMD4B, FUCA1, FUNDC2, FURIN, FUT3, FUT4, FUT5, FUT7, FXYD5, FYB1, FYN, FZD5, G3BP1, GAB3, GALP, GANC,
GAPDH, GARS1, GART, GAS2L1, GATA1, GATA3, GATB, GCA, GCDH, GCH1, GDAP1, GFAP, GFI1B, GFUS, GHRL, GIMAP1, GINS2, GIT1, GJB2, GK, GK5, GLB1, GLDC, GLG1, GLO1,
GLRX, GLYAT, GMFG, GMIP, GMNN, GMPR2, GNA11, GNAQ, GNG5, GNGT1, GNL1, GOLGA3, GOLGA7, GOLM2, GOLT1B, GON7, GOSR1, GP1BA, GP1BB, GP5, GP6, GP9, GPD2, GPHRA, GPNMB,
GPR171, GPR18, GPR65, GPSM1, GPSM3, GPX3, GPX7, GRAP, GRAP2, GRB2, GRK2, GRM3, GRN, GSC, GSKIP, GSN, GSR, GSTA2, GSTK1, GSTM4, GSTP1, GTF2H2, GTF2H4, GUCA2B, GYPB,
GYPC, GYPE, GZMA, GZMB, GZMK, H2AC20, H2BC21, H2BC5, H3C7, H4C15, HACD3, HADHB, HAMP, HAUS2, HAUS3, HAUS4, HAUS5, HAVCR2, HBA1, HBA2, HBB, HBD, HCAR3, HDAC1, HDAC3,
HDGF, HDGFL3, HERC4, HERC6, HEXD, HGD, HHEX, HIGD1A, HIKESHI, HINT1, HIRIP3, HLA-A, HLA-B, HLA-C, HLA-DMB, HLA-DQB2, HLA-DRA, HLA-DRB1, HLA-DRB3, HLA-DRB5, HLA-E, HM13, HMCES, HMGA1, HMGCR,
HMGN1, HMGN2, HNRNPA1, HNRNPA2B1, HNRNPA3, HNRNPAB, HNRNPC, HNRNPD, HNRNPF, HNRNPK, HNRNPM, HNRNPU, HOOK2, HOOK3, HP1BP3, HPGDS, HPS4, HPSE, HR, HRH3, HRH4, HSBP1, HSP90AA1, HSP90AB1, HSP90B1,
HSPA4, HSPA8, HSPA9, HSPB1, HSPD1, HSPE1, HSPH1, HTR2A, HTR3A, HUS1, HUWE1, HYLS1, HYOU1, HYPK, ICAM1, ICMT, ICOS, ICOSLG, ID3, IDO1, IDS, IER5, IFI16, IFI35, IFNA1,
IFNA13, IFNA21, IFNAR2, IFNG, IFNL2, IFNL3, IFNW1, IFT25, IFT81, IGF2R, IKBKE, IL10, IL10RA, IL12RB1, IL12RB2, IL13, IL13RA1, IL16, IL17F, IL17RA, IL18, IL18BP, IL1B, IL1R1, IL2,
IL22, IL23R, IL27RA, IL31, IL33R, IL37, IL4, IL4R, IL5RA, IL6ST, IL9, ILF3, IMMT, IMPA1, IMPDH1, IMPDH2, ING3, INIP, INS, IPO5, IPO7, IPO9, IQGAP2, IRAK3, IRF2,
IRF8, IRS2, ISCA2, ISL1, ITGA2, ITGA6, ITGAE, ITGAM, ITGAX, ITGB2, ITGB3, ITGB7, ITIH1, ITIH3, ITM2A, ITPKB, ITPR1, IVD, IVNS1ABP, IWS1, JAK3, JAML, JKAMP, JPT1, JTB,
JUP, KALRN, KANSL1, KAT5, KBTBD8, KCNA2, KCNA3, KCNAB2, KCNE1, KCNE3, KCNJ2, KDM2A, KDM5C, KDM5D, KGD4, KIAA0513, KIF13B, KIF20B, KIF26B, KIF2C, KIF4A, KIR2DL3, KIR2DS2, KIR3DL1, KIR3DL2,
KLF11, KLF12, KLF6, KLHDC3, KLHL36, KLHL6, KLKB1, KLRC1, KLRD1, KMT2B, KPNA4, KRT1, KRT10, KRT12, KRT14, KRT19, KRT2, KRT5, KRT9, KRTAP11-1, KSR1, KTN1, LAGE3, LAMTOR2, LAMTOR3,
LANCL1, LARP1B, LARP4B, LARP7, LASP1, LCK, LCN2, LCP2, LDHA, LECT2, LGALS1, LGALS12, LGALSL, LILRA1, LILRA2, LILRA6, LILRB1, LILRB2, LILRB4, LILRB5, LIMA1, LIMS1, LITAF, LMAN1, LMNB1,
LMNB2, LMO1, LMO7, LOC102723996, LOC112694756, LOC124905743, LOX, LPA, LPAR3, LPAR6, LPIN2, LRCH3, LRIG1, LRMDA, LRP5, LRP8, LRRC25, LRRFIP2, LSM14A, LSP1, LTB, LTBP1, LTC4S, LTF, LTN1,
LUC7L, LY6E, LY6G6F, LY86, LY9, LYN, LYPLA1, LYPLAL1, M6PR, MACROD1, MACROH2A1, MAGEA1, MAGEA2, MAGEA2B, MAGEA3, MAGEA4, MAGEB10, MAGEB5, MAGEB6, MAGEC3, MAGED1, MAGED2, MAGOHB, MANF, MAP1B,
MAP2K1, MAP2K2, MAP2K3, MAP2K6, MAP3K1, MAP3K11, MAP3K2, MAP3K5, MAP3K7, MAP3K8, MAP4, MAP4K5, MAPK1, MAPK13, MAPK14, MAPRE1, MAPRE2, MARCHF2, MARK2, MARK3, MARS1, MATK, MATR3, MAVS, MBD1,
MBNL1, MBTPS1, MCM6, MCM7, MDC1, MECP2, MED11, MED15, MED25, MED30, MED4, MEFV, MEN1, MERTK, METRNL, METTL2A, METTL5, MGRN1, MICAL1, MICALL2, MIF4GD, MINK1, MIS18A, MITF, MKKS,
MKNK1, MKNK2, MKRN2, MLC1, MMADHC, MMD, MMGT1, MMP8, MMP9, MMRN1, MOB1A, MOGAT2, MORF4L1, MPC1, MPDU1, MPHOSPH10, MPHOSPH6, MPHOSPH8, MPHOSPH9, MPIG6B, MPO, MREG, MROH1, MRPL13, MRPL15,
MRPL18, MRPL30, MRPL32, MRPL33, MRPL37, MRPL38, MRPL40, MRPL41, MRPL42, MRPL48, MRPL51, MRPS15, MRPS17, MRPS18B, MRPS23, MRPS24, MRPS35, MRPS7, MRTFA, MS4A1, MS4A3, MS4A4A, MS4A6A, MS4A7, MSANTD4,
MSH2, MSN, MSRB1, MSX1, MT1H, MTCH2, MTDH, MTERF4, MTF2, MTFP1, MTHFD1, MTIF3, MTM1, MTNR1A, MTRES1, MTREX, MTSS1, MUCL3, MYCBP, MYD88, MYH10, MYH9, MYL4, MYL6, MYLK,
MYNN, MYO18A, MYO18B, MYO1F, MYO7A, MYO9B, MYOC, MYPOP, MZB1, N4BP2, NACA, NAGK, NAIP, NAMPT, NANOS3, NAP1L1, NAPSA, NAT8, NCAPG, NCF2, NCK1, NCK2, NCKAP1L, NCKIPSD, NCOA6,
NCR1, NCR2, NCR3, NDFIP2, NDUFA11, NDUFA2, NDUFA3, NDUFA7, NDUFA9, NDUFAB1, NDUFAF4, NDUFB1, NDUFB10, NDUFB2, NDUFB6, NDUFB8, NDUFB9, NDUFC1, NDUFC2, NDUFS5, NECTIN4, NEDD1, NEK2, NEK9, NELFCD,
NELFE, NFAM1, NFATC1, NFATC3, NFATC4, NFIL3, NFKBIA, NFKBID, NFKBIL1, NFKBIZ, NGF, NHERF1, NHP2, NIBAN1, NIN, NIP7, NIPSNAP3A, NKG7, NKTR, NLK, NLRC4, NLRP1, NLRP12, NLRP3, NME7,
NOD2, NOMO2, NONO, NOP16, NOP58, NOTCH2, NPHS1, NPLOC4, NPM1, NPR1, NPRL2, NPY1R, NR1D2, NR1H2, NR3C2, NR4A2, NR4A3, NRBF2, NRBP1, NRM, NRTN, NSD3, NSFL1C, NSMCE1, NT5C3A,
NT5E, NTF3, NTRK1, NUCB1, NUCB2, NUCKS1, NUDT5, NUMA1, NUP62, NUP98, NUSAP1, NXF1, NXT2, OAS1, OAS2, OAS3, OASL, ODF2, OFD1, OLFML3, OPRM1, ORMDL1, ORMDL2, OSBP, OSBPL3,
OSBPL7, OSER1, OSGEP, OSGIN1, OSTC, OSTF1, OSTM1, OTUB1, OTUD7B, OXA1L, P2RX1, P2RX4, P2RX5, P2RX7, P2RY1, P2RY10, P2RY12, P2RY2, P4HB, PABPC1, PABPC4, PAFAH1B1, PAICS, PAIP2, PALM,
PAM16, PARD6A, PARG, PARP9, PARVB, PAWR, PBX3, PCBP1, PCBP2, PCCB, PCDHA2, PCDHA6, PCDHB11, PCDHB16, PCM1, PCMT1, PCNT, PCSK5, PDAP1, PDCD10, PDCD4, PDCD5, PDCL3, PDE3A, PDE4A,
PDE4D, PDGFRA, PDHA1, PDIA3, PDLIM1, PDLIM5, PDLIM7, PDPK1, PDS5B, PDZD11, PEAK3, PEAR1, PECAM1, PELO, PEX19, PF4, PFDN2, PFDN5, PFKL, PFKP, PFN1, PGK1, PGM2, PGPEP1, PGRMC1,
PHB2, PHF23, PHGDH, PI16, PIAS3, PIBF1, PIGH, PIGP, PIGT, PIK3C2B, PIK3R5, PILRB, PIP4K2A, PIP4P1, PITRM1, PKM, PKN2, PLA2G2D, PLA2G4A, PLA2G4C, PLA2G7, PLAC8, PLBD1, PLCG1, PLCG2,
PLEC, PLEK, PLK1, PLK4, PLOD2, PLPPR2, PLSCR1, PLXDC2, PMP22, PMPCB, PNISR, PNKD, PNKP, PNN, PNRC2, POC1A, POC1B, POC5, POLDIP2, POLE, POLM, POLR1A, POLR1D, POMP, PON1,
POP5, POTEF, POU2AF1, POU5F1, PPA2, PPBP, PPHLN1, PPIA, PPID, PPIF, PPIG, PPIL2, PPM1M, PPME1, PPP1CA, PPP1CB, PPP1R11, PPP1R12A, PPP1R14A, PPP1R15A, PPP1R2, PPP1R8, PPP1R9B, PPP2R2A, PPP2R3C,
PPP3R1, PPY, PRAM1, PRCC, PRDX1, PRDX2, PRDX3, PRDX5, PRKAA1, PRKAB1, PRKAR1A, PRKAR2A, PRKCA, PRKCB, PRKCD, PRKCQ, PRKCSH, PRKD2, PRKX, PRMT5, PRMT6, PRND, PRNP, PROC, PRORP,
PRPF19, PRPF40A, PRPF8, PRPS1L1, PRPS2, PRRC1, PRRC2A, PRSS21, PRTN3, PRUNE1, PSAT1, PSD4, PSEN1, PSG9, PSIP1, PSMA3, PSMA4, PSMA7, PSMB8, PSMC2, PSMC4, PSMD11, PSMD12, PSMD13, PSMD2,
PSMD5, PSME1, PTAFR, PTCRA, PTDSS2, PTGDR2, PTGES2, PTGES3, PTGS1, PTGS2, PTK2, PTK2B, PTK6, PTPN11, PTPN12, PTPN2, PTPN6, PTPN7, PTPRA, PTPRC, PTPRCAP, PUDP, PXMP2, PYCR2, PYGB,
PYGL, PYURF, QARS1, QRICH2, RAB11A, RAB14, RAB1A, RAB23, RAB27B, RAB31, RAB32, RAB37, RAB3D, RAB3GAP2, RAB6A, RABEP1, RABGAP1, RABGEF1, RAC2, RACK1, RAI1, RALA, RALGPS2, RALY, RAN,
RANBP1, RANBP2, RANGRF, RAP1A, RAP1B, RAP1GDS1, RAP2B, RAPGEF2, RAPH1, RARA, RARG, RARS1, RASA2, RASA3, RASA4, RASAL3, RASGRP1, RASGRP4, RASSF1, RAVER1, RB1CC1, RBIS, RBM14-RBM4, RBM17, RBM22,
RBM25, RBM8A, RC3H2, RCAN3, RCC2, RCHY1, RCL1, RCSD1, RDH5, REG3A, RELB, RELL2, RELT, REPS1, RET, RETREG2, REV1, REV3L, RFX5, RFXANK, RFXAP, RGS18, RGS19, RHCE, RHOA,
RHPN1, RIN2, RIN3, RIPK3, RIPOR2, RNF103, RNF166, RNF181, RNF19B, RNF24, RNF41, RNF6, RNPS1, RO60, RPAP3, RPL10A, RPL11, RPL12, RPL14, RPL15, RPL18, RPL18A, RPL19, RPL22, RPL26L1,
RPL27, RPL27A, RPL29, RPL3, RPL30, RPL31, RPL32, RPL36, RPL38, RPL4, RPL5, RPL6, RPL7, RPL7A, RPL8, RPL9, RPLP2, RPN2, RPRD2, RPS11, RPS12, RPS14, RPS15, RPS15A, RPS16,
RPS18, RPS19, RPS2, RPS21, RPS24, RPS25, RPS27, RPS29, RPS3, RPS3A, RPS4X, RPS5, RPS6KA3, RPS7, RPS8, RPS9, RPSA, RRP36, RSAD1, RSL1D1, RSL24D1, RSU1, RTCA, RTCB, RTF2,
RTN1, RTN4, RTTN, RUBCNL, RUNX1, RUVBL1, RUVBL2, RYR3, S100A12, S100A4, S100A6, S100A8, S100A9, S1PR4, S1PR5, SAE1, SAFB2, SAMHD1, SAP25, SARAF, SARNP, SAXO6, SBDS, SBF1, SBNO1,
SCAF11, SCAMP1, SCAMP2, SCARF1, SCART1, SCFD1, SCGB1D1, SCIMP, SCO2, SCRN1, SDCBP, SDCCAG8, SDHAF3, SDHC, SDR42E1, SEC13, SEC14L2, SEC14L3, SEC22B, SEC31A, SEC61G, SEC63, SELENOK, SELENOP, SELL,
SELPLG, SEMA4D, SEMA7A, SEMG1, SEPSECS, SEPTIN10, SEPTIN11, SEPTIN2, SEPTIN5, SEPTIN6, SERBP1, SERPINA1, SERPINA2, SERPINA9, SERPINB1, SERPINB2, SERPINC1, SERPING1, SETD2, SF1, SF3A1, SF3A2, SF3B2, SF3B6, SFPQ,
SH2D1B, SH2D2A, SH2D3C, SH3BP1, SH3GL1, SH3KBP1, SHANK3, SHC2, SIGLEC1, SIGLEC10, SIGLEC12, SIGLEC15, SIGLEC7, SIGLEC8, SIGLEC9, SIGMAR1, SIPA1, SIRPA, SIRPB1, SIRPB2, SIRPG, SIRT6, SKAP1, SKAP2, SKIC2,
SKP1, SLAMF1, SLAMF8, SLBP, SLC10A2, SLC11A1, SLC14A1, SLC15A3, SLC16A3, SLC16A5, SLC16A6, SLC18A2, SLC25A3, SLC25A5, SLC25A6, SLC2A2, SLC2A5, SLC2A6, SLC35A2, SLC35F6, SLC38A3, SLC39A11, SLC39A7, SLC40A1, SLC46A2,
SLC49A3, SLC4A1, SLC60A2, SLC6A4, SLC6A6, SLC7A5, SLC7A7, SLC7A8, SLC9A1, SLF2, SLIRP, SLMAP, SLPI, SLURP1, SMAD6, SMAP1, SMAP2, SMARCC2, SMARCD1, SMARCD3, SMC3, SMIM24, SMIM8, SMR3B, SNAP23,
SNRNP200, SNRNP27, SNRPB2, SNRPD2, SNRPD3, SNRPF, SNTB1, SNX17, SNX20, SNX3, SOD3, SON, SORD, SORT1, SOS1, SOX6, SP3, SP8, SPAG7, SPCS1, SPHK1, SPICE1, SPINK8, SPINT4, SPNS1,
SPOUT1, SPPL2A, SPPL2B, SPPL3, SPRR2A, SPRR2B, SPRR3, SPTB, SPTBN1, SRC, SRFBP1, SRGAP2, SRP19, SRP68, SRRM1, SRRM2, SRSF9, SSNA1, SSR4, SSU72, ST14, ST3GAL4, STAC, STAM, STAMBP,
STAMBPL1, STAP1, STARD3NL, STIM1, STK10, STK16, STK39, STOM, STOML2, STRIP1, STX4, STX5, STX7, STXBP5, STXBP6, SUCNR1, SUGT1, SULT1A1, SULT1A3, SULT1A4, SUPV3L1, SUSD1, SVIL, SWAP70, SYAP1,
SYK, SYNRG, SYPL1, SYS1, SYTL1, SYTL4, SYVN1, TAC1, TADA2A, TAGLN, TAGLN2, TANK, TAOK1, TAOK3, TAPBP, TARBP1, TASOR2, TBC1D10C, TBC1D31, TBC1D5, TBC1D7, TBCA, TBCK, TBX6, TBXA2R,
TBXAS1, TC2N, TCAIM, TCEA1, TCF19, TCF7, TCF7L2, TCFL5, TCHP, TCP1, TCP11L1, TEC, TECR, TESPA1, TFAM, TFE3, TFIP11, TGFB1, TGFBR3, THBS1, THEMIS2, THNSL2, THOC1, THRAP3, THUMPD1,
THYN1, TIA1, TIMM17B, TIMM21, TIMM50, TIMP1, TINAGL1, TIRAP, TJAP1, TJP2, TKT, TLE5, TLN1, TLR1, TLR2, TLR4, TLR5, TLX1, TM9SF1, TM9SF4, TMBIM1, TMC4, TMC8, TMEM106A, TMEM107,
TMEM109, TMEM138, TMEM14C, TMEM208, TMEM216, TMEM230, TMEM242, TMEM245, TMEM258, TMEM40, TMEM59, TMEM60, TMEM63A, TMEM69, TMEM9, TMPO, TMSB15B, TMSB15C, TMSB4X, TMUB1, TMX1, TMX2, TNF, TNFRSF10D, TNFRSF11A,
TNFRSF17, TNFRSF18, TNFRSF1A, TNFRSF8, TNFRSF9, TNFSF11, TNFSF13B, TNIK, TNIP1, TNIP3, TNNI1, TNNI3, TNNT2, TNS1, TNXB, TOMM40, TOMM70, TOP1, TOP2B, TOR1AIP1, TOR2A, TOX4, TP53, TP73, TPCN2,
TPD52L2, TPGS1, TPI1, TPM3, TPM4, TPMT, TPP2, TRA2B, TRAF3, TRAF3IP3, TRAIP, TRAPPC2L, TRAPPC4, TRAPPC6A, TRAT1, TRDMT1, TREM1, TREML1, TRIAP1, TRIM10, TRIM13, TRIM21, TRIM26, TRIM28, TRIM39,
TRIM40, TRIP10, TRMO, TRMT112, TRNT1, TRPC6, TRPV2, TSC1, TSC2, TSC22D3, TSC22D4, TSEN54, TSPAN7, TSTD1, TTC12, TTC39B, TTF2, TTR, TUBA4A, TUBB, TUBB4A, TUBB4B, TUBG1, TUBGCP2, TUBGCP3,
TUBGCP5, TUBGCP6, TUFM, TXK, TXN2, TXNL1, TYR, TYROBP, TYRP1, U2AF1, U2AF2, UBA52, UBA6, UBA7, UBAC2, UBASH3B, UBB, UBE2D2, UBE2E3, UBE2G1, UBE2J1, UBE2K, UBE2L3, UBE2T, UBE2V2,
UBE3D, UBE4A, UBL4A, UBR1, UBTD2, UFC1, UGT1A1, ULK3, UMPS, UNC13D, UNC50, UQCR10, URB1, USF2, USP14, USP24, USP39, USP4, UTP18, UTY, UXT, VAMP2, VAMP3, VAMP5, VAPB,
VASP, VCL, VCP, VCPKMT, VDAC1, VDAC2, VDAC3, VIM, VIPR2, VMP1, VNN1, VNN2, VOPP1, VPS13A, VPS13B, VPS26A, VPS29, VPS45, VPS4B, VPS72, VPS9D1, VSIR, VSTM1, VTA1, VTCN1,
VTN, VWA8, VWF, WARS1, WAS, WDR1, WDR73, WDR91, WEE1, WHR1, WIPF1, WRAP73, XCL1, XCL2, XPNPEP1, XPR1, XRCC6, YARS1, YBX3, YIF1A, YWHAB, YWHAE, YWHAG, YWHAH, YWHAQ,
YWHAZ, ZAP70, ZBP1, ZBTB25, ZC3H15, ZC3H18, ZC3H7A, ZC3HAV1, ZC3HC1, ZCCHC17, ZCCHC7, ZDHHC17, ZDHHC4, ZDHHC8, ZFC3H1, ZFP91, ZFPM1, ZFYVE19, ZMYM5, ZNF185, ZNF211, ZNF213, ZNF22, ZNF254, ZNF326,
ZNF34, ZNF385A, ZNF395, ZNF43, ZNF571, ZNF581, ZNF706, ZNF75A, ZNF785, ZSCAN29, ZW10, ZYX
